microRNA set: positive regulation of macroautophagy (GO:0016239)
Species: Homo sapiens
Database: miEAA, GO Annotations indirect mature

microRNAs (795):
hsa-miR-1273h-5p, hsa-miR-4295, hsa-miR-3202, hsa-miR-3929, hsa-miR-590-3p, hsa-miR-877-3p, hsa-miR-6895-3p, hsa-miR-20b-5p, hsa-miR-519a-3p, hsa-miR-4789-5p, hsa-miR-6824-3p, hsa-miR-513b-3p, hsa-miR-4649-3p, hsa-miR-22-3p, hsa-miR-4650-3p, hsa-miR-324-3p, hsa-miR-149-3p, hsa-miR-125b-2-3p, hsa-miR-6515-5p, hsa-miR-7848-3p, hsa-miR-141-3p, hsa-miR-628-3p, hsa-miR-24-2-5p, hsa-miR-329-5p, hsa-miR-4765,
hsa-miR-186-5p, hsa-miR-8068, hsa-miR-6885-5p, hsa-miR-3609, hsa-miR-193b-3p, hsa-miR-431-5p, hsa-let-7g-3p, hsa-miR-373-3p, hsa-miR-892b, hsa-miR-6130, hsa-miR-4306, hsa-miR-219b-3p, hsa-miR-30a-5p, hsa-miR-6888-5p, hsa-miR-423-5p, hsa-miR-4774-5p, hsa-miR-450b-5p, hsa-miR-3126-3p, hsa-miR-4779, hsa-miR-223-3p, hsa-miR-219a-1-3p, hsa-miR-27a-3p, hsa-miR-4470, hsa-miR-548ap-5p, hsa-miR-8063,
hsa-miR-4662b, hsa-miR-6811-3p, hsa-miR-3612, hsa-miR-1206, hsa-miR-3942-5p, hsa-miR-4436b-5p, hsa-miR-5692a, hsa-miR-5007-3p, hsa-miR-181b-5p, hsa-miR-548e-3p, hsa-miR-26a-2-3p, hsa-miR-33b-3p, hsa-miR-5009-5p, hsa-miR-4799-5p, hsa-miR-137-3p, hsa-let-7a-5p, hsa-miR-548ay-3p, hsa-miR-6860, hsa-miR-6513-3p, hsa-miR-548w, hsa-miR-548ap-3p, hsa-miR-4514, hsa-miR-4714-3p, hsa-miR-6074, hsa-miR-595,
hsa-miR-1271-5p, hsa-miR-3912-5p, hsa-miR-3165, hsa-miR-363-3p, hsa-miR-1262, hsa-miR-655-3p, hsa-miR-581, hsa-miR-1296-3p, hsa-miR-4524b-5p, hsa-miR-4761-3p, hsa-miR-548ar-5p, hsa-miR-4533, hsa-miR-5696, hsa-miR-548h-5p, hsa-miR-3128, hsa-miR-8071, hsa-miR-6780b-5p, hsa-miR-6783-5p, hsa-miR-4670-3p, hsa-miR-6836-5p, hsa-miR-548ab, hsa-miR-3689b-3p, hsa-miR-3190-3p, hsa-miR-6884-5p, hsa-miR-5194,
hsa-miR-4266, hsa-miR-6756-5p, hsa-miR-506-5p, hsa-miR-190a-3p, hsa-miR-548e-5p, hsa-miR-527, hsa-miR-133a-3p, hsa-miR-559, hsa-miR-450a-1-3p, hsa-miR-6740-3p, hsa-miR-515-3p, hsa-miR-4330, hsa-miR-449c-5p, hsa-miR-26a-1-3p, hsa-miR-1250-3p, hsa-miR-6823-5p, hsa-miR-187-5p, hsa-miR-4666a-5p, hsa-miR-548ar-3p, hsa-miR-4317, hsa-miR-331-3p, hsa-miR-5196-5p, hsa-miR-369-5p, hsa-miR-484, hsa-miR-1825,
hsa-miR-4526, hsa-miR-576-3p, hsa-miR-3133, hsa-miR-6733-5p, hsa-miR-548ad-5p, hsa-miR-337-3p, hsa-miR-3668, hsa-miR-106b-5p, hsa-miR-4490, hsa-miR-1184, hsa-miR-606, hsa-miR-6830-5p, hsa-miR-615-3p, hsa-miR-1243, hsa-miR-6779-5p, hsa-miR-215-5p, hsa-miR-1827, hsa-miR-155-3p, hsa-miR-887-3p, hsa-miR-21-5p, hsa-miR-3163, hsa-miR-5100, hsa-miR-501-3p, hsa-miR-92b-5p, hsa-miR-519e-3p,
hsa-miR-92b-3p, hsa-miR-8084, hsa-miR-6815-3p, hsa-miR-4644, hsa-miR-4680-3p, hsa-miR-1288-5p, hsa-let-7f-5p, hsa-miR-587, hsa-miR-644a, hsa-miR-214-5p, hsa-miR-8062, hsa-miR-4478, hsa-miR-561-3p, hsa-miR-195-5p, hsa-miR-1321, hsa-miR-616-5p, hsa-miR-3928-3p, hsa-miR-218-2-3p, hsa-miR-4725-3p, hsa-miR-424-5p, hsa-miR-4720-3p, hsa-miR-574-5p, hsa-miR-4660, hsa-miR-4790-3p, hsa-miR-181a-5p,
hsa-miR-766-5p, hsa-miR-29c-3p, hsa-miR-519c-3p, hsa-miR-2467-5p, hsa-miR-6797-5p, hsa-let-7c-5p, hsa-miR-6124, hsa-miR-1229-3p, hsa-miR-409-3p, hsa-miR-6734-3p, hsa-miR-26b-3p, hsa-miR-6790-5p, hsa-miR-5585-3p, hsa-miR-3671, hsa-miR-627-3p, hsa-miR-603, hsa-miR-4732-3p, hsa-miR-655-5p, hsa-miR-4709-3p, hsa-miR-466, hsa-miR-6806-5p, hsa-miR-8485, hsa-miR-3173-3p, hsa-miR-3666, hsa-miR-23c,
hsa-miR-6826-3p, hsa-miR-6768-5p, hsa-miR-4261, hsa-miR-4257, hsa-miR-4320, hsa-miR-3145-3p, hsa-miR-34c-5p, hsa-miR-5697, hsa-miR-1909-3p, hsa-miR-4801, hsa-miR-4804-3p, hsa-miR-939-5p, hsa-miR-2682-5p, hsa-miR-3616-3p, hsa-miR-6810-3p, hsa-miR-6739-5p, hsa-miR-4291, hsa-miR-548au-5p, hsa-miR-6877-3p, hsa-miR-7109-3p, hsa-miR-6892-5p, hsa-miR-548a-3p, hsa-miR-651-3p, hsa-miR-1305, hsa-miR-548aa,
hsa-miR-4446-3p, hsa-miR-664b-3p, hsa-miR-3942-3p, hsa-miR-149-5p, hsa-miR-18b-5p, hsa-miR-3657, hsa-miR-708-5p, hsa-miR-1253, hsa-miR-548bb-5p, hsa-miR-4657, hsa-miR-5580-3p, hsa-miR-4728-5p, hsa-miR-567, hsa-miR-4477b, hsa-miR-103a-3p, hsa-miR-578, hsa-miR-3192-5p, hsa-miR-19a-3p, hsa-miR-3177-5p, hsa-miR-607, hsa-miR-548az-3p, hsa-let-7a-2-3p, hsa-miR-3124-3p, hsa-miR-5698, hsa-miR-548y,
hsa-let-7b-5p, hsa-miR-3688-5p, hsa-miR-301a-3p, hsa-miR-6856-3p, hsa-miR-4723-5p, hsa-miR-217-5p, hsa-miR-4755-3p, hsa-miR-526b-5p, hsa-miR-6799-5p, hsa-miR-374a-5p, hsa-miR-4322, hsa-miR-3941, hsa-miR-340-5p, hsa-miR-6824-5p, hsa-miR-491-5p, hsa-miR-548i, hsa-miR-6513-5p, hsa-miR-4669, hsa-miR-130b-5p, hsa-miR-1205, hsa-miR-4748, hsa-miR-4451, hsa-miR-4671-3p, hsa-miR-5197-5p, hsa-miR-4668-5p,
hsa-miR-3680-5p, hsa-miR-3159, hsa-miR-138-5p, hsa-miR-7111-5p, hsa-miR-5011-5p, hsa-miR-4311, hsa-miR-6847-3p, hsa-miR-8056, hsa-miR-19b-3p, hsa-miR-6841-5p, hsa-miR-1295b-3p, hsa-miR-148b-3p, hsa-miR-4510, hsa-miR-4438, hsa-miR-3935, hsa-miR-330-3p, hsa-miR-4747-5p, hsa-miR-8085, hsa-miR-4724-5p, hsa-miR-4491, hsa-miR-548c-3p, hsa-miR-106a-5p, hsa-miR-1910-3p, hsa-miR-6514-3p, hsa-miR-4531,
hsa-miR-382-3p, hsa-miR-8058, hsa-miR-3927-5p, hsa-miR-4645-5p, hsa-miR-6792-5p, hsa-miR-342-3p, hsa-miR-6794-5p, hsa-miR-3681-5p, hsa-miR-4476, hsa-miR-4651, hsa-miR-3180-5p, hsa-miR-4725-5p, hsa-miR-495-5p, hsa-miR-3065-3p, hsa-miR-548l, hsa-miR-935, hsa-miR-125a-3p, hsa-miR-4719, hsa-miR-124-3p, hsa-miR-7152-5p, hsa-miR-4761-5p, hsa-miR-4516, hsa-miR-6833-5p, hsa-miR-30d-5p, hsa-miR-6801-5p,
hsa-miR-32-5p, hsa-miR-548t-5p, hsa-miR-6853-3p, hsa-miR-199a-3p, hsa-miR-129-5p, hsa-miR-6753-5p, hsa-miR-126-3p, hsa-miR-4281, hsa-miR-4426, hsa-miR-1185-2-3p, hsa-miR-548az-5p, hsa-miR-548j-5p, hsa-miR-155-5p, hsa-miR-6868-5p, hsa-miR-8054, hsa-miR-26b-5p, hsa-miR-548aq-5p, hsa-miR-4464, hsa-miR-3611, hsa-miR-1207-5p, hsa-miR-4753-5p, hsa-miR-548at-3p, hsa-miR-599, hsa-miR-622, hsa-miR-510-3p,
hsa-miR-23b-3p, hsa-miR-6510-5p, hsa-miR-6838-5p, hsa-miR-10a-5p, hsa-miR-425-3p, hsa-miR-6847-5p, hsa-miR-140-5p, hsa-miR-6783-3p, hsa-miR-371b-5p, hsa-miR-2682-3p, hsa-miR-1-3p, hsa-miR-4699-5p, hsa-let-7c-3p, hsa-miR-4695-5p, hsa-miR-27b-3p, hsa-miR-557, hsa-miR-3915, hsa-miR-503-3p, hsa-miR-219a-2-3p, hsa-miR-1245b-3p, hsa-miR-525-5p, hsa-miR-4282, hsa-miR-15b-5p, hsa-miR-130b-3p, hsa-miR-367-3p,
hsa-miR-3908, hsa-miR-3127-3p, hsa-miR-6809-5p, hsa-miR-940, hsa-miR-141-5p, hsa-miR-2053, hsa-miR-564, hsa-miR-6810-5p, hsa-miR-6738-5p, hsa-miR-4704-5p, hsa-miR-543, hsa-miR-6128, hsa-miR-4673, hsa-miR-3622a-5p, hsa-miR-3529-5p, hsa-miR-526b-3p, hsa-miR-4766-3p, hsa-miR-6788-5p, hsa-miR-4296, hsa-miR-3654, hsa-miR-2276-5p, hsa-miR-4697-3p, hsa-miR-7977, hsa-miR-18a-5p, hsa-miR-3659,
hsa-miR-100-3p, hsa-miR-4692, hsa-miR-323a-3p, hsa-miR-1238-3p, hsa-miR-4658, hsa-miR-4731-3p, hsa-miR-1247-5p, hsa-miR-3143, hsa-miR-4795-5p, hsa-miR-579-3p, hsa-miR-33a-3p, hsa-miR-892c-5p, hsa-miR-6880-5p, hsa-miR-486-3p, hsa-miR-2467-3p, hsa-miR-1276, hsa-miR-6798-5p, hsa-miR-4799-3p, hsa-miR-744-5p, hsa-miR-128-3p, hsa-miR-30e-5p, hsa-miR-518a-5p, hsa-let-7f-2-3p, hsa-miR-16-1-3p, hsa-miR-24-3p,
hsa-miR-4428, hsa-miR-17-3p, hsa-miR-548ae-5p, hsa-miR-6758-5p, hsa-miR-4434, hsa-miR-449b-5p, hsa-miR-6867-5p, hsa-miR-9-5p, hsa-miR-548b-5p, hsa-miR-485-5p, hsa-miR-6756-3p, hsa-miR-6870-5p, hsa-miR-4722-5p, hsa-miR-3911, hsa-miR-577, hsa-miR-203a-3p, hsa-miR-511-5p, hsa-miR-758-5p, hsa-miR-31-5p, hsa-miR-3613-3p, hsa-miR-1299, hsa-miR-545-3p, hsa-miR-6829-5p, hsa-miR-142-3p, hsa-miR-548am-5p,
hsa-miR-4778-3p, hsa-miR-891a-3p, hsa-miR-3152-3p, hsa-miR-145-5p, hsa-miR-6509-3p, hsa-miR-548as-5p, hsa-miR-548au-3p, hsa-miR-5190, hsa-miR-6830-3p, hsa-miR-429, hsa-miR-335-3p, hsa-miR-6780a-5p, hsa-miR-548ak, hsa-miR-6873-3p, hsa-miR-30c-5p, hsa-miR-134-3p, hsa-miR-494-3p, hsa-miR-296-3p, hsa-miR-375-3p, hsa-miR-1257, hsa-miR-548v, hsa-miR-4703-5p, hsa-miR-7156-3p, hsa-miR-583, hsa-miR-34a-3p,
hsa-miR-6734-5p, hsa-miR-7852-3p, hsa-miR-5195-3p, hsa-miR-199b-5p, hsa-miR-373-5p, hsa-miR-1343-5p, hsa-miR-6516-3p, hsa-miR-875-3p, hsa-miR-3914, hsa-miR-1468-3p, hsa-miR-877-5p, hsa-miR-203b-3p, hsa-miR-6782-5p, hsa-miR-4771, hsa-miR-7112-5p, hsa-miR-519d-5p, hsa-miR-7106-5p, hsa-miR-7160-5p, hsa-miR-4716-3p, hsa-miR-5191, hsa-miR-3138, hsa-miR-138-2-3p, hsa-miR-4522, hsa-miR-6768-3p, hsa-miR-548t-3p,
hsa-miR-129-2-3p, hsa-miR-20a-5p, hsa-miR-6878-5p, hsa-miR-3122, hsa-miR-922, hsa-miR-5197-3p, hsa-miR-3148, hsa-miR-502-3p, hsa-miR-17-5p, hsa-miR-200c-3p, hsa-miR-182-5p, hsa-miR-6165, hsa-miR-548ay-5p, hsa-miR-199a-5p, hsa-miR-6893-5p, hsa-miR-3689c, hsa-miR-3619-5p, hsa-miR-2054, hsa-miR-200b-3p, hsa-miR-4520-3p, hsa-miR-4503, hsa-miR-345-3p, hsa-miR-152-3p, hsa-miR-6808-5p, hsa-miR-1343-3p,
hsa-miR-3184-5p, hsa-miR-6504-3p, hsa-miR-1284, hsa-miR-222-3p, hsa-miR-625-5p, hsa-miR-4460, hsa-miR-4758-5p, hsa-miR-362-3p, hsa-miR-3150b-3p, hsa-miR-511-3p, hsa-miR-548k, hsa-miR-3691-3p, hsa-miR-6785-5p, hsa-miR-5584-5p, hsa-miR-335-5p, hsa-miR-3924, hsa-miR-30c-2-3p, hsa-miR-4255, hsa-miR-205-3p, hsa-miR-888-3p, hsa-miR-181c-5p, hsa-miR-3680-3p, hsa-miR-6804-5p, hsa-miR-4772-5p, hsa-miR-4661-5p,
hsa-miR-6779-3p, hsa-miR-4276, hsa-miR-210-5p, hsa-miR-500a-5p, hsa-miR-6873-5p, hsa-miR-3689a-3p, hsa-miR-183-5p, hsa-miR-301b-3p, hsa-miR-374c-5p, hsa-miR-219b-5p, hsa-miR-5703, hsa-miR-608, hsa-miR-4698, hsa-miR-548f-3p, hsa-miR-4727-3p, hsa-miR-3660, hsa-miR-16-5p, hsa-miR-548as-3p, hsa-miR-4455, hsa-miR-6500-3p, hsa-miR-873-3p, hsa-miR-656-3p, hsa-miR-497-5p, hsa-miR-548a-5p, hsa-miR-8060,
hsa-miR-30b-5p, hsa-miR-106a-3p, hsa-miR-223-5p, hsa-miR-7151-3p, hsa-miR-297, hsa-miR-6891-5p, hsa-miR-6801-3p, hsa-miR-4635, hsa-miR-1249-5p, hsa-miR-338-5p, hsa-miR-133b, hsa-miR-548p, hsa-miR-7114-5p, hsa-miR-3616-5p, hsa-miR-519d-3p, hsa-miR-6129, hsa-miR-6757-3p, hsa-miR-4763-3p, hsa-miR-6731-5p, hsa-miR-2681-5p, hsa-miR-3934-5p, hsa-miR-764, hsa-miR-4495, hsa-miR-875-5p, hsa-miR-5093,
hsa-miR-153-5p, hsa-miR-4524a-5p, hsa-miR-592, hsa-miR-24-1-5p, hsa-miR-3158-5p, hsa-miR-1185-1-3p, hsa-miR-4446-5p, hsa-miR-4650-5p, hsa-miR-4775, hsa-miR-670-3p, hsa-miR-92a-3p, hsa-miR-454-3p, hsa-miR-377-3p, hsa-miR-520a-5p, hsa-miR-4701-3p, hsa-miR-6789-5p, hsa-miR-4672, hsa-miR-7847-3p, hsa-miR-6133, hsa-miR-328-5p, hsa-miR-5587-5p, hsa-miR-3679-3p, hsa-miR-3678-3p, hsa-miR-222-5p, hsa-miR-4475,
hsa-miR-3658, hsa-miR-4652-5p, hsa-miR-424-3p, hsa-miR-4499, hsa-miR-3074-5p, hsa-miR-6817-3p, hsa-miR-6832-5p, hsa-miR-5582-5p, hsa-miR-4662a-3p, hsa-miR-3191-3p, hsa-miR-200a-3p, hsa-miR-204-5p, hsa-miR-4753-3p, hsa-miR-4756-5p, hsa-miR-124-5p, hsa-miR-1236-3p, hsa-miR-93-3p, hsa-miR-6760-5p, hsa-miR-513b-5p, hsa-miR-584-5p, hsa-miR-887-5p, hsa-miR-3620-3p, hsa-miR-3662, hsa-miR-6825-5p, hsa-miR-143-5p,
hsa-miR-384, hsa-miR-210-3p, hsa-miR-6849-5p, hsa-miR-5047, hsa-miR-6766-5p, hsa-miR-221-3p, hsa-miR-6715b-5p, hsa-miR-6883-5p, hsa-miR-4284, hsa-miR-650, hsa-miR-4784, hsa-miR-6780b-3p, hsa-miR-4647, hsa-miR-4712-3p, hsa-miR-6127, hsa-miR-7856-5p, hsa-miR-4278, hsa-miR-30c-1-3p, hsa-miR-6736-5p, hsa-miR-6746-5p, hsa-miR-5589-3p, hsa-miR-548av-5p, hsa-miR-556-3p, hsa-miR-6081, hsa-miR-30b-3p,
hsa-miR-6892-3p, hsa-miR-4474-5p, hsa-miR-6722-3p, hsa-miR-25-3p, hsa-miR-3144-5p, hsa-miR-4720-5p, hsa-miR-3685, hsa-miR-452-5p, hsa-miR-4694-3p, hsa-miR-4735-5p, hsa-miR-107, hsa-miR-5590-5p, hsa-miR-93-5p, hsa-miR-7844-5p, hsa-miR-802, hsa-miR-379-5p, hsa-miR-1226-5p, hsa-miR-6856-5p, hsa-miR-1277-5p, hsa-miR-3162-5p, hsa-miR-96-5p, hsa-miR-6771-5p, hsa-miR-1914-3p, hsa-miR-573, hsa-miR-539-5p,
hsa-miR-3153, hsa-miR-499b-5p, hsa-miR-6819-3p, hsa-miR-19b-1-5p, hsa-miR-665, hsa-miR-569, hsa-miR-192-5p, hsa-miR-761, hsa-miR-6721-5p, hsa-miR-520c-3p, hsa-miR-1301-3p, hsa-miR-874-5p, hsa-miR-548c-5p, hsa-miR-4796-3p, hsa-miR-7705, hsa-miR-4687-5p, hsa-miR-4271, hsa-miR-3166, hsa-miR-488-5p, hsa-miR-15a-5p, hsa-miR-5582-3p, hsa-miR-383-5p, hsa-miR-6834-5p, hsa-miR-369-3p, hsa-miR-92a-2-5p,
hsa-miR-329-3p, hsa-miR-548d-5p, hsa-miR-185-5p, hsa-miR-148a-3p, hsa-miR-98-5p, hsa-miR-7973, hsa-miR-561-5p, hsa-miR-3646, hsa-miR-548at-5p, hsa-miR-646, hsa-miR-3667-3p, hsa-miR-493-5p, hsa-miR-381-3p, hsa-miR-6876-5p, hsa-miR-7154-5p, hsa-miR-4709-5p, hsa-miR-4265, hsa-miR-1273h-3p, hsa-miR-3913-5p, hsa-miR-302c-5p, hsa-miR-6511a-5p, hsa-miR-4789-3p, hsa-miR-5588-5p, hsa-miR-34b-5p, hsa-miR-7110-3p,
hsa-miR-4519, hsa-miR-5586-3p, hsa-miR-4474-3p, hsa-miR-548ad-3p, hsa-miR-130a-5p, hsa-miR-7976, hsa-miR-374b-5p, hsa-miR-34a-5p, hsa-miR-6764-3p, hsa-miR-132-3p, hsa-miR-642a-5p, hsa-miR-130a-3p, hsa-miR-496, hsa-miR-4739, hsa-miR-1279, hsa-miR-548o-5p, hsa-miR-3919, hsa-miR-4680-5p, hsa-miR-4269, hsa-miR-548ah-5p, hsa-miR-4756-3p, hsa-miR-26a-5p, hsa-miR-3674, hsa-miR-410-3p, hsa-miR-4729,
hsa-miR-214-3p, hsa-miR-507, hsa-miR-154-5p, hsa-miR-216a-5p, hsa-miR-4778-5p, hsa-miR-202-5p, hsa-miR-6869-5p, hsa-miR-142-5p, hsa-miR-519b-3p, hsa-miR-143-3p, hsa-miR-296-5p, hsa-miR-1238-5p, hsa-miR-449a, hsa-miR-503-5p, hsa-miR-23a-3p, hsa-miR-4717-5p, hsa-miR-759, hsa-miR-6132, hsa-miR-6781-3p, hsa-miR-129-1-3p
